Organism: Homo sapiens
Source: Harmonizome dataset GeneRIF Biological Term Annotations
Set type: biological term
Association: gene-biological term associations from literature-supported statements describing functions of genes
Measurement: association by literature curation

Genes (43):
CXCL9 CXCL10 IL12B MAPK9 TNF UHRF1 PYCARD DEFB4A TGFB1 CD40 IL1B MIR17HG CASP1 BCL2L11 CCL2 MMP2 FN1 BAX MYD88 MIF MMP9 MAPK3 NLRP1 LGALS3 STAT6
MAPK1 CCL5 IFNGR1 ACO1 STAT3 TFRC CD1C P2RX7 ALOX12 SERPINB3 HIF1A ICAM1 HMGB1 NFKB1 EGFR TLR2 SERPINB4 FAS

Gene list: gondii
